nerve sheath
Homo sapiens, Harmonizome dataset TISSUES Text-mining Tissue Protein Expression Evidence Scores

Any of several types of coatings or coverings for nerve fibers and nerve tracts. Kinds of nerve sheaths include medullary, myelin, and neurilemma. (BRENDA Tissue and Enzyme Source Ontology, BTO_0005313)

Set type: tissue
Association: protein-tissue associations from automated text-mining of biomedical literature
Measurement: association by text-mining

Genes (170):
NF1, ENO2, NF2, B3GAT1, S100A6, CD34, MLANA, PLXDC1, CD68, NGFR, S100A5, GPC5, COPRS, ARTN, UCHL1, CLDN1, CLDN7, SYP, TSC1, DSP, SLC2A1, ATAD5, NGF, ABCA2, MBP,
CFHR1, NTF3, EVI2A, RNF135, HAVCR1, ADAP2, PDGFRL, SOX10, LGI1, ILF3, MTOR, BLOC1S6, KPNB1, ZIC2, DHH, GFAP, TAC1, S100A1, ENTPD5, EYA4, INHA, SUZ12, TSC2, RASA1, MIR210,
ANKRD11, GAP43, MAG, SMARCB1, EGFR, RALA, MIR223, BMP4, LIF, RSPO2, AGAP2, DAPK1, CNTF, AURKA, CLEC2A, EYA2, GAN, EGR2, PDPN, NRG1, AP1M2, BMP2, PGM1, APOD, FXYD1,
AP2M1, MARK2, TPD52, EFNA3, PDGFRA, MIER1, CD200, TPX2, MIR146A, ANO1, ADNP, MIR10B, TYRP1, IRGM, HMMR, AMACR, BDNF, MDK, AKT1, KIT, GAS6, TP53, CALCA, MIR21, TWIST1,
SOX9, PDGFB, LIMK1, AGO2, HBA1, EYA1, AFG2A, CCND1, DACH1, HBA2, RREB1, AKT2, CHST11, ROCK2, EWSR1, OMG, ASXL1, PTGER4, PDCD4, MNT, ERBB4, MAP4, NRAS, HGFAC, ITGB8,
CALM3, EREG, CALM2, CALM1, ERBB3, PTEN, BNIP3, IGFBP6, SOCS1, TPT1, LITAF, KRAS, EPGN, CDKN2A, SIX1, NECTIN1, VEGFA, COL7A1, ZHX2, LAMP2, BTC, GPER1, MAP2, PROM1, KDR,
HRAS, CD44, TAGLN, SGK1, EZH2, DDX53, BIRC5, RAC1, IDH1, TSKU, G6PC1, IDH2, PRNP, TYR, NT5E, GUCY2C, LPA, NPR1, GDNF, ASCL1
